Organism: Rattus norvegicus
Source: Rat Genome Database disease ontology annotations
Evidence codes: ISO sequence orthology

Genes annotated directly (1):
- Rab27a (RAB27A, member RAS oncogene family): ISO from ClinVar PMID:10835631

Further genes annotated to more specific terms (2):
- Mlph (melanophilin)
- Myo5a (myosin VA)

Disease: Griscelli syndrome
An integumentary system disease characterized by silvery gray sheen of the hair and hypopigmentation of the skin.
Identifier: DOID:0060831
Synonyms: Chediak-Higashi-like syndrome; Chédiak-Higashi-like syndrome; Griscelli disease; Griscelli-Prunieras syndrome; Griscelli-Pruniéras syndrome; partial albinism-immunodeficiency syndrome
Parent terms: is a hemophagocytic lymphohistiocytosis; is a autosomal recessive disease; is a sensorineural hearing loss; is a pigmentation disease; is a piebaldism; is a primary immunodeficiency disease
Child terms with annotated genes: Griscelli syndrome type 1 (1); Griscelli syndrome type 2 (1); Griscelli syndrome type 3 (1)
